Gene list: TG(22:0/18:1(11Z)/20:4(8Z,11Z,14Z,17Z))
Species: Homo sapiens
Database: Harmonizome dataset HMDB Metabolites of Enzymes
Link: http://www.hmdb.ca/metabolites/HMDB46501
Set type: metabolite
Association: protein-metabolite associations by manual literature curation
Measurement: association by literature curation

Genes (34):
- LIPA (lipase A, lysosomal acid type)
- MOGAT1 (monoacylglycerol O-acyltransferase 1)
- CEL (carboxyl ester lipase)
- LIPE (lipase E, hormone sensitive type)
- PNPLA4 (patatin like domain 4, phospholipase and triacylglycerol lipase)
- APOE (apolipoprotein E)
- CETP (cholesteryl ester transfer protein)
- APOA5 (apolipoprotein A5)
- CPT1A (carnitine palmitoyltransferase 1A)
- MTTP (microsomal triglyceride transfer protein)
- LPL (lipoprotein lipase)
- MOGAT3 (monoacylglycerol O-acyltransferase 3)
- PNLIPRP1 (pancreatic lipase related protein 1)
- LIPF (lipase F, gastric type)
- APOA4 (apolipoprotein A4)
- MOGAT2 (monoacylglycerol O-acyltransferase 2)
- APOC3 (apolipoprotein C3)
- P4HB (prolyl 4-hydroxylase subunit beta)
- APOA1 (apolipoprotein A1)
- PNPLA3 (patatin like domain 3, 1-acylglycerol-3-phosphate O-acyltransferase)
- CES1 (carboxylesterase 1)
- LIPC (lipase C, hepatic type)
- LIPG (lipase G, endothelial type)
- CPT2 (carnitine palmitoyltransferase 2)
- CPT1B (carnitine palmitoyltransferase 1B)
- PNLIP (pancreatic lipase)
- DGAT2 (diacylglycerol O-acyltransferase 2)
- APOB (apolipoprotein B)
- SLC27A1 (solute carrier family 27 member 1)
- PNLIPRP2 (pancreatic lipase related protein 2 (gene/pseudogene))
- CD36 (CD36 molecule (CD36 blood group))
- MGLL (monoglyceride lipase)
- PLB1 (phospholipase B1)
- DGAT1 (diacylglycerol O-acyltransferase 1)
